microRNA set: cellular response to oxygen levels
Species: Mus musculus
Database: miEAA, miRPathDB GO Biological process mature

microRNAs (7):
mmu-miR-151-5p mmu-miR-1936 mmu-miR-3074-2-3p mmu-miR-509-5p mmu-miR-5110 mmu-miR-697 mmu-miR-713
